Organism: Bos taurus
Source: Gene Ontology annotations
Aspect: molecular function
Evidence codes: IEA electronic annotation

Genes annotated directly (1):
- ACOT8 (acyl-CoA thioesterase 8): enables, IEA

GO term: succinyl-CoA hydrolase activity
Catalysis of the reaction: H2O + succinyl-CoA = CoA + H+ + succinate.
Identifier: GO:0004778
Parent terms: is a acyl-CoA hydrolase activity
